Organism: Homo sapiens
Source: Harmonizome dataset GeneRIF Biological Term Annotations
Set type: biological term
Association: gene-biological term associations from literature-supported statements describing functions of genes
Measurement: association by literature curation

Genes (38):
HRAS DCLRE1C BLM TP53BP1 CHEK1 SP1 NBN IL24 APLF PRKDC LIG4 RPA1 RECQL4 ATR POLL TP53 EGFR PARP1 RAB11FIP5 HMGA2 TNKS PAXX PIDD1 RBBP8 XRCC4
EXT2 PIM1 POLM NHEJ1 STK11 XRCC6 RAD18 MAP3K3 RNF8 XRCC5 EXT1 APEX1 ATM

Set: nhej
The repair of a double-strand break in DNA in which the two broken ends are rejoined with little or no sequence complementarity. Information at the DNA ends may be lost due to the modification of broken DNA ends. This term covers instances of separate pathways, called classical (or canonical) and alternative nonhomologous end joining (C-NHEJ and A-NHEJ). These in turn may further branch into sub-pathways, but evidence is still unclear. (Gene Ontology, GO_0006303)
